Organism: Xenopus laevis
Source: Gene Ontology annotations
Aspect: biological process
Evidence codes: IEP expression pattern; IMP mutant phenotype; ISS sequence or structural similarity

Genes annotated directly (4):
- dazl.L (deleted in azoospermia-like L homeolog): acts upstream of or within, IMP PMID:10631166; ISS
- cxcr4.S (C-X-C motif chemokine receptor 4 S homeolog): acts upstream of or within, ISS
- cxcr4.L (C-X-C motif chemokine receptor 4 L homeolog): acts upstream of or within, IEP PMID:15740585
- grip2.L (glutamate receptor interacting protein 2 L homeolog): acts upstream of or within, IMP PMID:17924960; IMP PMID:17936745

GO term: primordial germ cell migration
The orderly movement of a cell specialized to produce haploid gametes through the embryo from its site of production to the place where the gonads will form.
Identifier: GO:0008354
Synonyms: embryonic germ cell migration
Parent terms: is a cell migration; part of gamete generation
